# NIFUROXAZIDE

Organism: Homo sapiens
Source: Probes & Drugs

Targets (15):
- ALDH1A1 (aldehyde dehydrogenase 1 family member A1): biochemical pActivity 4.6
- FBXO3 (F-box protein 3): biochemical pActivity 4.85
- GAA (alpha glucosidase): biochemical pActivity 4.3
- GROL: biochemical pActivity 4.72
- GROS: biochemical pActivity 4.72
- KDM4E (lysine demethylase 4E): biochemical pActivity 5.55
- KMT2A (lysine methyltransferase 2A): biochemical pActivity 4.5
- LMNA (lamin A/C): biochemical pActivity 4.45
- MAPT (microtubule associated protein tau): biochemical pActivity 5.0
- MEN1 (menin 1): biochemical pActivity 4.5
- MITF (melanocyte inducing transcription factor): cellular pActivity 4.96
- NPSR1 (neuropeptide S receptor 1): biochemical pActivity 5.18
- POLB (DNA polymerase beta): biochemical pActivity 4.15
- RORC (RAR related orphan receptor C): biochemical pActivity 4.93
- STAT3 (signal transducer and activator of transcription 3): cellular pActivity 5.52
